GO term: azurophil granule lumen
Species: Mus musculus
Database: Gene Ontology annotations
Description: The volume enclosed by the membrane of an azurophil granule, a primary lysosomal granule found in neutrophil granulocytes that contains a wide range of hydrolytic enzymes and is released into the extracellular fluid.
Identifier: GO:0035578
Synonyms: primary granule lumen
Parent terms: is a vacuolar lumen; is a secretory granule lumen; part of azurophil granule
Aspect: cellular component
Evidence codes: ISO sequence orthology; ISS sequence or structural similarity

Genes annotated directly (2):
- Prss57 (serine protease 57): located in, ISS; ISO
- Prtn3 (proteinase 3): located in, ISO
